Phenotype: decreased transposon-derived cDNA recombination
Species: Schizosaccharomyces pombe
Database: PomBase single-locus phenotype annotations
Description: A cellular process phenotype in which the occurrence of DNA recombination between cDNAs derived from transposon-encoded genes is decreased.
Identifier: FYPO:0003775
Synonyms: decreased recombination of transposon-derived cDNAs; decreased transposon-derived cDNA recombination frequency; reduced transposon-derived cDNA recombination
Parent terms: is a decreased DNA recombination

Genes whose perturbation gives this phenotype (1):
- pst1 (Clr6 I prime and Rpd3L histone deacetylase complex subunit Pst1): pst1-1 (partial_amino_acid_deletion, Not assayed or wild type, cell growth assay) PMID:10022921
